Cell type: Cytotoxic T cell, Skin, Cutaneous Squamous Cell Carcinoma
Species: Homo sapiens
Database: CellMarker 2.0
Cell Ontology: CL:0000910
Papers: Decreased cytotoxic T cells and TCR clonality in organ transplant recipients with squamous cell carcinoma. NPJ precision oncology 2020 (PMID 32550269)
Tissue: Skin
Condition: Cutaneous Squamous Cell Carcinoma

Marker genes (4):
- IFN-γ: experiment (PMID 32550269)
- PRF1 (perforin 1): experiment (PMID 32550269)
- GZMA (granzyme A): experiment (PMID 32550269)
- GZMB (granzyme B): experiment (PMID 32550269)
